GO term: lipid tube
Species: Gallus gallus
Database: Gene Ontology annotations
Description: A macromolecular complex that contains a tube of lipid surrounded by a protein coat.
Identifier: GO:0060987
Parent terms: is a protein-lipid complex
Aspect: cellular component
Evidence codes: IEA electronic annotation

Genes annotated directly (1):
- BIN1 (bridging integrator 1): part of, IEA
